# midbrain morphogenesis

Organism: Homo sapiens
Source: Gene Ontology annotations
Aspect: biological process
Evidence codes: IEA electronic annotation; TAS traceable author statement

The developmental process by which a midbrain is generated and organized.

Genes annotated directly (2):
- FZD6 (frizzled class receptor 6): involved in, TAS PMID:24431302; IEA
- FZD3 (frizzled class receptor 3): involved in, TAS PMID:24431302; IEA

Identifier: GO:1904693
Parent terms: is a anatomical structure morphogenesis; part of midbrain development; part of brain morphogenesis
